Synaptic term: regulation of protein catabolic process at presynapse, modulating synaptic transmission
Species: Homo sapiens
Database: SynGO expert annotations, shown on human orthologs
Identifier: GO:0099575
Parent terms: under regulation of protein catabolic process at synapse, modulating synaptic transmission

Genes annotated directly (1):
- FBXL20 (F-box and leucine rich repeat protein 20): (Intact tissue, Cultured neurons, Non-neuronal tissue, Cell-free system, Genetic transformation, Over-expression, Antibody, Confocal, Whole-cell patch clamp, Western blot, IP + WB/MSMS) PMID 17803915
